GO term: proline transmembrane transport
Species: Macaca mulatta
Database: Gene Ontology annotations
Description: The directed movement of proline, pyrrolidine-2-carboxylic acid, across a membrane by means of some agent such as a transporter or pore.
Identifier: GO:0035524
Synonyms: proline membrane transport
Parent terms: is a amino acid transmembrane transport; is a nitrogen compound transport; is a carboxylic acid transmembrane transport
Child terms with annotated genes: L-proline transmembrane transport (1); proline import across plasma membrane (1)
Aspect: biological process
Evidence codes: IBA biological aspect of ancestor; IEA electronic annotation

Genes annotated directly (5):
- SLC36A4 (solute carrier family 36 member 4): involved in, IEA
- SLC36A3 (solute carrier family 36 member 3): involved in, IBA
- SLC36A2 (solute carrier family 36 member 2): involved in, IBA; IEA
- SLC36A1 (solute carrier family 36 member 1): involved in, IBA
- SLC7A8 (solute carrier family 7 member 8): involved in, IEA

Further genes annotated to more specific terms (1):
- SLC6A20 (solute carrier family 6 member 20)
